# hemiplegia

Organism: Homo sapiens
Source: Harmonizome dataset DISEASES Text-mining Gene-Disease Association Evidence Scores
Set type: disease
Association: gene-disease associations from automated text-mining of biomedical literature
Measurement: association by text-mining

Genes (95):
- ATP1A3 (ATPase Na+/K+ transporting subunit alpha 3)
- NR0B1 (nuclear receptor subfamily 0 group B member 1)
- ATP1A2 (ATPase Na+/K+ transporting subunit alpha 2)
- CACNA1A (calcium voltage-gated channel subunit alpha1 A)
- PLAT (plasminogen activator, tissue type)
- SCN1A (sodium voltage-gated channel alpha subunit 1)
- FASTKD2 (FASTK mitochondrial RNA regulator 2)
- RNASEH2C (ribonuclease H2 subunit C)
- COX20 (cytochrome c oxidase assembly factor COX20)
- SAP30BP (SAP30 binding protein)
- OR13G1 (olfactory receptor family 13 subfamily G member 1)
- RNASEH2B (ribonuclease H2 subunit B)
- COL4A1 (collagen type IV alpha 1 chain)
- KDM5C (lysine demethylase 5C)
- SLC2A1 (solute carrier family 2 member 1)
- HFM1 (helicase for meiosis 1)
- BGLAP (bone gamma-carboxyglutamate protein)
- ARL2BP (ARF like GTPase 2 binding protein)
- FEV (FEV transcription factor, ETS family member)
- F5 (coagulation factor V)
- OR2AG1 (olfactory receptor family 2 subfamily AG member 1)
- LCTL (lactase like)
- SLC1A3 (solute carrier family 1 member 3)
- SLC2A3 (solute carrier family 2 member 3)
- SERPINC1 (serpin family C member 1)
- GABARAPL1 (GABA type A receptor associated protein like 1)
- PPARGC1B (PPARG coactivator 1 beta)
- TCERG1 (transcription elongation regulator 1)
- NOTCH1 (notch receptor 1)
- CREB3L4 (cAMP responsive element binding protein 3 like 4)
- COPS2 (COP9 signalosome subunit 2)
- TAP1 (transporter 1, ATP binding cassette subfamily B member)
- NOTCH3 (notch receptor 3)
- GAS7 (growth arrest specific 7)
- PROS1 (protein S)
- NCR3 (natural cytotoxicity triggering receptor 3)
- PITX1 (paired like homeodomain 1)
- FAIM2 (Fas apoptotic inhibitory molecule 2)
- BIN2 (bridging integrator 2)
- IL13RA1 (interleukin 13 receptor subunit alpha 1)
- CPVL (carboxypeptidase vitellogenic like)
- MBD1 (methyl-CpG binding domain protein 1)
- AMD1 (adenosylmethionine decarboxylase 1)
- HNRNPU (heterogeneous nuclear ribonucleoprotein U)
- MMACHC (metabolism of cobalamin associated C)
- PRRT2 (proline rich transmembrane protein 2)
- COL4A2 (collagen type IV alpha 2 chain)
- CALCA (calcitonin related polypeptide alpha)
- MRPL58 (mitochondrial ribosomal protein L58)
- CD3E (CD3 epsilon subunit of T-cell receptor complex)
- NMS (neuromedin S)
- SHF (Src homology 2 domain containing F)
- NOTCH4 (notch receptor 4)
- TRH (thyrotropin releasing hormone)
- HOPX (HOP homeobox)
- SEMA6C (semaphorin 6C)
- LARS1 (leucyl-tRNA synthetase 1)
- SAMHD1 (SAM and HD domain containing deoxynucleoside triphosphate triphosphohydrolase 1)
- IKBKG (inhibitor of nuclear factor kappa B kinase regulatory subunit gamma)
- ADAR (adenosine deaminase RNA specific)
- MB (myoglobin)
- F3 (coagulation factor III, tissue factor)
- HES2 (hes family bHLH transcription factor 2)
- ACOT13 (acyl-CoA thioesterase 13)
- PTH (parathyroid hormone)
- FUT3 (fucosyltransferase 3 (Lewis blood group))
- MBP (myelin basic protein)
- F8 (coagulation factor VIII)
- INS (insulin)
- MMP12 (matrix metallopeptidase 12)
- LAG3 (lymphocyte activating 3)
- IL6 (interleukin 6)
- CFI (complement factor I)
- TIAM2 (TIAM Rac1 associated GEF 2)
- MED12 (mediator complex subunit 12)
- PMM2 (phosphomannomutase 2)
- CR2 (complement C3d receptor 2)
- S100B (S100 calcium binding protein B)
- NMT1 (N-myristoyltransferase 1)
- TSHB (thyroid stimulating hormone subunit beta)
- NOVA2 (NOVA alternative splicing regulator 2)
- PTH1R (parathyroid hormone 1 receptor)
- EPGN (epithelial mitogen)
- DNAH8 (dynein axonemal heavy chain 8)
- CD8B (CD8 subunit beta)
- XDH (xanthine dehydrogenase)
- SLC25A16 (solute carrier family 25 member 16)
- ATP11A (ATPase phospholipid transporting 11A)
- BCS1L (BCS1 ubiquinol-cytochrome c reductase complex chaperone)
- RASA1 (RAS p21 protein activator 1)
- PDCD1 (programmed cell death 1)
- PRSS21 (serine protease 21)
- LOXL1 (lysyl oxidase like 1)
- F9 (coagulation factor IX)
- CD63 (CD63 molecule)
